Organism: Rattus norvegicus
Source: Gene Ontology annotations
Aspect: biological process
Evidence codes: IDA direct assay; IEA electronic annotation; IMP mutant phenotype; ISO sequence orthology; ISS sequence or structural similarity; TAS traceable author statement

Genes annotated directly (13):
- Atp1a1 (ATPase Na+/K+ transporting subunit alpha 1): involved in, IDA PMID:17939993
- Nos1 (nitric oxide synthase 1): acts upstream of or within, ISO | involved in, IEA
- P2rx4 (purinergic receptor P2X 4): involved in, IDA PMID:17785580
- P2rx7 (purinergic receptor P2X 7): involved in, IDA PMID:17785580
- Per1 (period circadian regulator 1): involved in, ISS; ISO
- Ppme1 (protein phosphatase methylesterase 1): involved in, TAS PMID:17939993
- Scn1b: involved in, IDA PMID:1375395; IEA; ISO
- Scnn1b: involved in, IDA PMID:16027156
- Sik1 (salt-inducible kinase 1): involved in, IDA PMID:17939993
- Slc8a1 (solute carrier family 8 member A1): involved in, IMP PMID:15774479
- Slc9a3 (solute carrier family 9 member A3): involved in, IMP PMID:15238256
- Wnk1 (WNK lysine deficient protein kinase 1): involved in, IDA PMID:16204408
- Ywhah (tyrosine 3-monooxygenase/tryptophan 5-monooxygenase activation protein, eta): involved in, ISS; IEA; ISO

Genes annotated directly: acts upstream of or within, ISO (8):
Nedd4l Drd2 Dmpk Tgfb1 Nos3 Sptbn4 Adrb2 Camk2d

Genes annotated directly: involved in, IEA (4):
- Nkain1
- Nkain2
- Nkain3
- Nkain4

Further genes annotated to more specific terms (56):
Agrn, Ahcyl1, Akt1, Akt2, Akt3, Ank3, Arf1, Atp1b1, Atp1b2, Atp1b3, Bpifa1, Cav3, Chp1, Cnksr3, Cntn1, Commd1, Cxcl1, Dmd, Drd3, Fgf12, Fgf13, Fgf14, Fxyd1, Fxyd2, Fxyd3,
Fxyd4, Fxyd5, Fxyd6, Fxyd7, Gnas, Gpd1l, Ikbkb, Mir192, Mir24-1, Mir24-2, Mir448, Nedd4, Nherf1, Nkx2-5, Osr1, Pcsk9, Prss8, Ptpn3, Rangrf, Scn2b, Scn3b, Scn4b, Scn5a, Serpine2, Sgk1,
Slmap, Snta1, Stk39, Wnk2, Wnk3, Wnk4

GO term: regulation of sodium ion transport
Any process that modulates the frequency, rate or extent of the directed movement of sodium ions (Na+) into, out of or within a cell, or between cells, by means of some agent such as a transporter or pore.
Identifier: GO:0002028
Synonyms: regulation of Na+ transport; regulation of sodium transport
Parent terms: is a regulation of metal ion transport
Regulates: regulates sodium ion transport
Child terms with annotated genes: positive regulation of sodium ion transport (39); negative regulation of sodium ion transport (20); regulation of sodium ion transmembrane transport (39)
